# endocardial cushion development

Organism: Bos taurus
Source: Gene Ontology annotations
Aspect: biological process
Evidence codes: IEA electronic annotation

The progression of a cardiac cushion over time, from its initial formation to the mature structure. The endocardial cushion is a specialized region of mesenchymal cells that will give rise to the heart septa and valves.

Genes annotated directly: involved in, IEA (4):
- BMP4 (bone morphogenetic protein 4)
- BMPR2 (bone morphogenetic protein receptor type 2)
- FOXF1 (forkhead box F1)
- GATA4 (GATA binding protein 4)

Further genes annotated to more specific terms (14):
GATA5, ADAMTS5, SNAI1, TBX20, ACVRL1, JAG1, TBX2, NOTCH1, HEYL, ROBO2, SMAD2, BMP7, NOG, ENG

Identifier: GO:0003197
Parent terms: is a mesenchyme development; part of heart development
Child terms with annotated genes: endocardial cushion morphogenesis (13); endocardial cushion cell differentiation (1)
